Phenotype: pseudocleavage absent early emb
Species: Caenorhabditis elegans
Database: WormBase phenotype annotations
Description: No pseudocleavage is observed before or during pronuclear migration.
Identifier: WBPhenotype:0001168
Parent terms: is a pseudocleavage defective early emb

Genes whose perturbation gives this phenotype (18):
- ani-1 (Anillin-like protein 1): (RNAi) WBPaper00050226
- cdk-1 (Cyclin-dependent kinase 1): (RNAi) WBPaper00003554
- cye-1 (G1/S-specific cyclin-E): (RNAi) WBPaper00005599
- cyk-4 (Rac GTPase-activating protein 1): (RNAi) WBPaper00005599
- cyp-31A2 (CYtochrome P450 family): (RNAi) WBPaper00005599
- emb-1 (Anaphase-promoting complex subunit emb-1): (allele) WB:WBVar00087764; (allele) WB:WBVar00087769
- emb-27 (Cell division cycle protein 16 homolog): (allele) WB:WBVar00145381
- emb-30 (Abnormal embryogenesis protein 30): (allele) WB:WBVar00145384
- gna-2 (glucosamine-phosphate N-acetyltransferase): (allele) WBPaper00028588
- hel-1 (Spliceosome RNA helicase DDX39B homolog): (RNAi) WBPaper00005599
- mlc-4 (Myosin regulatory light chain): (RNAi) WBPaper00050226
- nop-1 (Pseudocleavage protein nop-1): (RNAi) WBPaper00050226
- rsa-1 (Serine/threonine-protein phosphatase 2A regulatory subunit rsa-1): (RNAi) WBPaper00005599
- ruvb-1 (RuvB-like 1): (RNAi) WBPaper00005599
- spd-2 (Spindle-defective protein 2): (RNAi) WBPaper00005599
- unc-45 (UNC-45/Cro1/She4 central domain-containing protein): (RNAi) WBPaper00031424
- ZK1127.5 (putative RNA 3'-terminal phosphate cyclase-like protein): (RNAi) WBPaper00005599
- zyg-11 (Early embryogenesis protein zyg-11): (RNAi) WBPaper00005599
